# 16495925-Table2

Organism: Homo sapiens
Source: Harmonizome dataset GeneSigDB Published Gene Signatures
Set type: PubMedID
Association: gene-PubMedID associations by PubMedID of publication reporting gene signature
Measurement: association by data aggregation

Genes (20):
PLAUR, ANXA5, AXL, XBP1, FXYD3, IL1RN, ACADL, PHLDA1, KRT14, FOSL1, GBE1, KRT13, AMPD1, COL4A2, ELF3, IGFBP2, TFDP2, MMP15, GPD1L, ST14

Study: PMID:16495925
Link: http://genesigdb.org/genesigdb/signaturedetail.jsp?signatureId=16495925-Table2
